Gene list: campylobacter
Species: Homo sapiens
Database: Harmonizome dataset GeneRIF Biological Term Annotations
Set type: biological term
Association: gene-biological term associations from literature-supported statements describing functions of genes
Measurement: association by literature curation

Genes (7):
TLR4, IL6, MUC2, TLR2, CD14, HLA-B, PTGS2
